Gene set: MP_HEART_HYPOPLASIA
Species: Mus musculus
Database: MSigDB 2026.2.Mm, Mammalian Phenotype Ontology
Description: decrease in the number of normal cells in normal arrangement in the heart, typically resulting in decreased size
Exact source: MP:0002740

Members (100):
Acvrl1, Adgrg6, Akap13, Ankrd17, Ate1, Atp2a2, Bmp10, Btaf1, Calr, Casz1, Commd9, Crebbp, Csnk2a1, Cyp51, Dll4, Dnttip1, Egln1, Eloa, Ep300, Fadd, Fbln1, Fendrr, Fgf16, Fgf9, Fgfr2,
Flrt2, Foxh1, Foxp1, Gata4, Gata5, Gja1, Grk2, Gys1, Hand2os1, Itgav, Itpa, Jarid2, Jmjd6, Jup, Kdm6a, Kif3a, Lats2, Lemd2, Map3k3, Mapk11, Mapk7, Mecom, Med1, Med24, Mef2c,
Megf8, Men1, Mideas, Mospd3, Mycn, Myh10, Myl7, Ncoa6, Nf1, Nodal, Notch1, Notch2, Nprl3, Nrg1, Ntf3, Pdcd10, Pdlim3, Pgap2, Pierce1, Pkp2, Pofut1, Pparg, Rbm24, Rbp4, Rbpj,
Rbpms, Rxra, Shc1, Shroom3, Slc8a1, Smyd1, Sptbn1, Srsf5, Tbx20, Tdg, Tead1, Tgfb2, Tgfbr3, Ttn, Txnrd2, Ubp1, Vcam1, Vegfa, Wasf2, Wnk1, Wt1, Xirp2, Ywhae, Zfp36l1, Zfpm2
